PPP4R4 (Homo sapiens): relations recorded in curated interaction databases

PPP4R4 interacts with CUL4A (BioGRID) [PMID 32235678]; HNRNPL (BioGRID) [PMID 28611215]; HSPA5 (IntAct/BioGRID) [PMID 24189400]; NR3C1 (BioGRID) [PMID 31182584]; PARP2 (IntAct) [PMID 21812934]; PLAU (BioGRID) [PMID 26186194]; PPP4C (IntAct/BioGRID/HPRD) [PMID 18715871, 19156129, 27880917, 28514442, 33961781]; SFN (IntAct/BioGRID) [PMID 36931259]; YWHAB (IntAct/BioGRID) [PMID 36931259]; YWHAE (IntAct/BioGRID) [PMID 36931259]; YWHAG (IntAct/BioGRID) [PMID 36931259]; YWHAH (IntAct/BioGRID) [PMID 36931259]; YWHAQ (IntAct/BioGRID) [PMID 36931259]; YWHAZ (BioGRID) [PMID 36931259].
PPP4R4 is in a complex with PPP4C (IntAct) [PMID 14681455].